# Temtamy syndrome

Organism: Drosophila melanogaster
Source: Alliance of Genome Resources disease annotations
Evidence codes: IEA electronic annotation

A syndrome characterized by variable craniofacial dysmorphism, ocular coloboma, seizures, and brain abnormalities including partial or complete absence of the corpus callosum that has material basis in [zygosity of] mutation in the C12ORF57 gene on chromosome 12p13.31.

Associated genes (1):
- CG15387 (uncharacterized protein): implicated via orthology, IEA based on C12orf57 (Hsa)

Identifier: DOID:0111621
Synonyms: C12ORF57-RELATED CONDITION; craniofacial dysmorphism-coloboma-corpus callosum agenesis syndrome; Craniofacial dysmorphism with ocular coloboma absent corpus callosum and aortic dilatation; Dysmorphism, corpus callosum agenesis and colobomas; mental retardation with or without craniofacial dysmorphism, ocular coloboma, or abnormal corpus callosum; Temtamy-Shalash syndrome
Parent terms: is a autosomal recessive disease; is a coloboma; is a syndrome; is a Agenesis of Corpus Callosum; is a Craniofacial Abnormalities
